Organism: Homo sapiens
Source: Enrichr library GeneSigDB
Set type: gene signatures transcribed from tables of published papers
Resource: https://pubmed.ncbi.nlm.nih.gov/22110038/

Genes (22):
- CD86 (CD86 molecule)
- CCR1 (C-C motif chemokine receptor 1)
- CDC25B (cell division cycle 25B)
- PLAU (plasminogen activator, urokinase)
- GTF2B (general transcription factor IIB)
- CDK1 (cyclin dependent kinase 1)
- GRK3 (G protein-coupled receptor kinase 3)
- MMP12 (matrix metallopeptidase 12)
- CXCL6 (C-X-C motif chemokine ligand 6)
- CASP1 (caspase 1)
- PTGS2 (prostaglandin-endoperoxide synthase 2)
- MYD88 (MYD88 innate immune signal transduction adaptor)
- IFFO1 (intermediate filament family orphan 1)
- MMP1 (matrix metallopeptidase 1)
- RFC5 (replication factor C subunit 5)
- AURKC (aurora kinase C)
- NET1 (neuroepithelial cell transforming 1)
- SRPK2 (SRSF protein kinase 2)
- UBE2C (ubiquitin conjugating enzyme E2 C)
- PTK7 (protein tyrosine kinase 7 (inactive))
- TNFAIP6 (TNF alpha induced protein 6)
- CXCL8 (C-X-C motif chemokine ligand 8)

Gene set: 14969821-Table3
Study: PMID:14969821
